GO term: aspartic-type endopeptidase activity
Species: Mus musculus
Database: Gene Ontology annotations
Description: Catalysis of the hydrolysis of internal, alpha-peptide bonds in a polypeptide chain by a mechanism in which a water molecule bound by the side chains of aspartic residues at the active center acts as a nucleophile.
Identifier: GO:0004190
Synonyms: aspartic endopeptidase activity
Parent terms: is a endopeptidase activity; is a aspartic-type peptidase activity
Child terms with annotated genes: aspartic endopeptidase activity, intramembrane cleaving (8)
Aspect: molecular function
Evidence codes: IBA biological aspect of ancestor; IDA direct assay; IEA electronic annotation; IMP mutant phenotype; ISO sequence orthology; ISS sequence or structural similarity

Genes annotated directly (24):
- Nrip3 (nuclear receptor interacting protein 3): enables, IEA; IBA
- Cntnap5a (contactin associated protein-like 5A): enables, IEA
- Clec4a3 (C-type lectin domain family 4, member a3): enables, IEA
- Pip (prolactin induced protein): enables, IBA; ISO
- Sppl2c (signal peptide peptidase 2C): enables, IDA (part of spermatogenesis; occurs in endoplasmic reticulum membrane; has input Pln; directly positively regulates ATPase inhibitor activity) PMID:30733280
- Sval2 (seminal vesicle antigen-like 2): enables, IBA; ISO
- Ddi1 (DNA-damage inducible 1): enables, IEA; IBA
- Pepf (pepsinogen F): enables, IDA PMID:11566730; IEA; IBA
- Ctsd (cathepsin D): enables, IDA (occurs in adipocyte) PMID:19293336; IEA; IBA
- Casp3 (caspase 3): enables, IDA (has input Bcl2l1) PMID:15231831; IDA (has input Nek5) PMID:23727203
- Asprv1 (aspartic peptidase, retroviral-like 1): enables, IDA PMID:16837463; IEA; ISO
- Ren1 (renin 1 structural): enables, IDA (part of angiotensin maturation) PMID:27649628; IDA (part of angiotensin maturation; occurs in extracellular region) PMID:27649628; IDA (part of angiotensin maturation) PMID:6337154; IDA PMID:6337154; 4 more
- Cym (chymosin): enables, IEA
- Bace2 (beta-site APP-cleaving enzyme 2): enables, IEA; ISS; IBA; ISO
- Casp7 (caspase 7): enables, IDA (occurs in neuron; has input Bcl2l1) PMID:15231831; IDA (has input Smpd1; part of protein maturation; occurs in extracellular region) PMID:35705808
- Ddi2 (DNA-damage inducible protein 2): enables, IEA; IBA; ISO; ISS PMID:27528193
- Bace1 (beta-site APP cleaving enzyme 1): enables, IDA PMID:25592972; IMP PMID:29325091; IEA; ISS; 2 more
- Pgc (progastricsin (pepsinogen C)): enables, IEA; IBA; ISO
- Nrip2 (nuclear receptor interacting protein 2): enables, IBA
- Napsa (napsin A aspartic peptidase): enables, IEA; IBA
- Ren2 (renin 2 tandem duplication of Ren1): enables, IEA; ISS; IBA; ISO
- Sva (seminal vesicle antigen): enables, IBA
- Ctse (cathepsin E): enables, IDA PMID:9180269; IEA; IBA; ISO
- Psen1 (presenilin 1): enables, IMP PMID:12684521

Further genes annotated to more specific terms (6):
H13 Ncstn Psen2 Sppl2a Sppl2b Sppl3
